GO term: phosphopentomutase activity
Species: Aspergillus nidulans FGSC A4
Database: Gene Ontology annotations
Description: Catalysis of the reaction: D-ribose 1-phosphate = D-ribose 5-phosphate. Also converts 2-deoxy-alpha-D-ribose 1-phosphate into 2-deoxy-D-ribose 5-phosphate.
Identifier: GO:0008973
Parent terms: is a intramolecular phosphotransferase activity
Aspect: molecular function
Evidence codes: IBA biological aspect of ancestor; IEA electronic annotation

Genes annotated directly (1):
- ANIA_04591 (phosphoribomutase PRM15): enables, IBA; IEA
